Organism: Homo sapiens
Source: miEAA, miRTarBase mature

microRNAs (16):
- hsa-miR-5011-5p
- hsa-miR-4738-5p
- hsa-miR-3148
- hsa-miR-766-5p
- hsa-miR-4668-3p
- hsa-miR-1183
- hsa-miR-190a-3p
- hsa-miR-215-5p
- hsa-miR-5586-5p
- hsa-miR-383-3p
- hsa-miR-4725-5p
- hsa-miR-4668-5p
- hsa-miR-192-5p
- hsa-miR-193b-3p
- hsa-miR-98-5p
- hsa-miR-1278

microRNA set: TMEM164
